Disease: chemical colitis
Species: Homo sapiens
Database: Alliance of Genome Resources disease annotations
Description: A colitis caused_by introduction of various chemicals.
Identifier: DOID:0060186
Parent terms: is a colitis
Evidence codes: IDA direct assay

Associated genes (1):
- SERPINA1 (serpin family A member 1): implicated, IDA PMID:23835442
